Bardet-Biedl syndrome 17
Rattus norvegicus, Alliance of Genome Resources disease annotations

A Bardet-Biedl syndrome that has material basis in homozygous or compound heterozygous mutation in the LZTFL1 gene on chromosome 3p21.

Identifier: DOID:0110139
Synonyms: BBS17; LZTFL1-RELATED CONDITION
Parent terms: is a Bardet-Biedl syndrome
Evidence codes: IEA electronic annotation

Associated genes (1):
- Lztfl1 (leucine zipper transcription factor-like 1): implicated via orthology, IEA based on LZTFL1 (Hsa), Lztfl1 (Mmu)
